CDO1 (Homo sapiens): relations recorded in curated interaction databases

CDO1 interacts with ANGEL2 (BioGRID) [PMID 35831314]; ANLN (BioGRID) [PMID 31586073]; CAMK1 (IntAct/BioGRID) [PMID 28514442, 33961781]; CLIC2 (BioGRID) [PMID 35831314]; CYP17A1 (IntAct/BioGRID) [PMID 21988832]; DBT (IntAct/BioGRID) [PMID 28514442, 33961781]; LRRC58 (IntAct/BioGRID) [PMID 28514442, 33961781]; MAPK6 (IntAct/BioGRID) [PMID 26972000]; MTMR4 (IntAct/BioGRID) [PMID 28514442, 33961781]; PRKAG2 (BioGRID) [PMID 31900314]; RERE (IntAct/BioGRID) [PMID 28514442, 33961781]; TOPBP1 (IntAct/BioGRID) [PMID 28514442, 33961781]; TXNRD1 (IntAct/BioGRID) [PMID 28514442, 33961781]; VHL (BioGRID) [PMID 17353931].